Disease: Juvenile Spinal Muscular Atrophy
Species: Homo sapiens
Database: DisGeNET, all sources
UMLS: C0152109
Class: Disease or Syndrome

Score 0.3 or more (4):
SMN1 SMN2 NAIP DYNC1H1

Score below 0.1, mostly text-mined (10):
STMN1, SNRPN, SNURF, HEXA, PMP22, TK2, VAPB, GUSBP14, GUSBP3, GUSBP1
